Organism: Drosophila melanogaster
Source: Alliance of Genome Resources disease annotations
Evidence codes: IEA electronic annotation

Associated genes (1):
- Dg (Dystroglycan): implicated via orthology, IEA based on DAG1 (Hsa), Dag1 (Mmu)

Disease: autosomal recessive limb-girdle muscular dystrophy type 2P
An autosomal recessive limb-girdle muscular dystrophy that has material basis in homozygous mutation in the gene encoding alpha-dystroglycan (DAG1) on chromosome 3p21.
Identifier: DOID:0110293
Synonyms: LGMD2P; MDDGC9; muscular dystrophy-dystroglycanopathy (limb-girdle) type C9; MUSCULAR DYSTROPHY-DYSTROGLYCANOPATHY, LIMB-GIRDLE, DAG1-RELATED; muscular dystrophy, limb-girdle, type 2P
Parent terms: is a autosomal recessive limb-girdle muscular dystrophy; is a muscular dystrophy-dystroglycanopathy; is a intellectual disability
